Organism: Homo sapiens
Source: DSigDB
Evidence: PubChem bioassay activity

Targets (4):
- AHR (aryl hydrocarbon receptor): Potency 3.7578 uM; AhR Potency (uM) 8.41267 uM
- CYP3A4 (cytochrome P450 family 3 subfamily A member 4): Potency 5.0119 uM
- NR1I2 (nuclear receptor subfamily 1 group I member 2)
- PLK1 (polo like kinase 1): Potency 26.6795 uM

Compound: IMPERATORIN
